# cortical actin cytoskeleton organization (GO:0030866)

Organism: Caenorhabditis elegans
Source: WormEnrichr library GO Biological Process AutoRIF
Set type: genes linked to the term through PubMed papers that mention both

Genes (10):
- nmy-2 (Myosin-11)
- pkc-3 (Protein kinase C-like 3)
- pph-6 (Serine/threonine-protein phosphatase 6 catalytic subunit)
- ajm-1 (Apical junction molecule;Apical junction molecule ajm-1)
- dyn-1 (Dynamin)
- lin-5 (Spindle apparatus protein lin-5)
- cpi-1 (Cystatin cpi-1)
- saps-1 (Serine/threonine-protein phosphatase 6 regulatory subunit)
- pfn-1 (Profilin-1)
- gpr-1 (G-protein regulator 1)
